ribonuclease inhibitor activity
Bos taurus, Gene Ontology annotations

Binds to and stops, prevents or reduces the activity of ribonuclease.

Identifier: GO:0008428
Synonyms: RNA nuclease inhibitor activity
Parent terms: is a nuclease inhibitor activity
Child terms with annotated genes: endoribonuclease inhibitor activity (1)
Aspect: molecular function
Evidence codes: IEA electronic annotation

Genes annotated directly (1):
- RNH1 (ribonuclease/angiogenin inhibitor 1): enables, IEA

Further genes annotated to more specific terms (1):
TMBIM6
